post-transcriptional gene silencing
Canis lupus familiaris, Gene Ontology annotations

The inactivation of gene expression that occurs after transcription.

Identifier: GO:0016441
Synonyms: posttranscriptional gene silencing; PTGS
Parent terms: is a post-transcriptional regulation of gene expression; is a negative regulation of gene expression
Child terms with annotated genes: regulatory ncRNA-mediated post-transcriptional gene silencing (275); target-directed miRNA degradation (2)
Aspect: biological process
Evidence codes: IEA electronic annotation

Genes annotated directly (2):
- DICER1 (dicer 1, ribonuclease III): involved in, IEA
- ENDOU (endonuclease, poly(U) specific): involved in, IEA

Further genes annotated to more specific terms (277):
MIR582, MIR424, MIR207, LOC102153904, MIR30A, MIR539, MIR1306, MIR17, MIR30E, MIR143, MIR592, MIR133A, MIR184, MIR144, MIR324, MIR302B, LOC119881440, MIR378, MIR30B, MIR744, MIR676, TNRC6C, MIR331, MIR219-2, MIR103-2,
CNOT6, MIR101-1, MIR181C, MIR377, MIR615, EIF4G1, MIR454, MIR96, MIR125A, LIMD1, MIR665, CNOT1, MIR188, MIR92A-2, MIR134, MIR181A-2, MIR499, MIR196A-2, MIR125B-1, MIR802, MIR135B, MIR302D, MIR20B, MIR192, MIR23B,
MIR141, MIR18A, MIR219-1, MIR135A-1, MIR452, MIR1296, MIR150, MIR1249, MIR450A, MIR10A, MIR218-2, MIR26B, MIR135A-2, MIR10B, MIR631, MIR195, MIR761, MIR149, MIR105B, MIR383, MIR320, MIR875, MIR125B-2, MIR876, MIR200A,
MIR138B, MIR25, MIR208A, MIR181B-2, MIR448, MIR382, MIRLET7D, MIR199-3, MIRLET7F2, MIR432, PIWIL2, MIR551A, MIR19B-1, MIR330, MIR30C-1, MIR16-2, MIR30D, MIR500, MIR30C-2, MIR543, ELOB, MIR367, MIR34C, MIR15B, MIR455,
MIR326, ZFP36, MIR20A, MIRLET7F, MIR101-2, MIR129-1, MIR203, MIRLET7B, MIR9-2, MIR217, MIR340, MIR130A, MIR7-3, MIR24-1, MIR99B, MIR124-2, MIR145, MIR433, MIR449B, MIR147, MIR190A, MIR9-1, MIR133B, MIR216A, MIR99A-2,
MIR148B, RAN, MIR32, MIR33B, MIR133C, MIR409, MIR103-1, MIR423A, MIR206, MIR29A, MIR574, MIR361, MIR24-2, MIR146B, MIR496, MIR487A, MIR208B, MIR98, MIR323, HELZ, MIR1-1, MIRLET7A-2, MIR193B, MIR183, MIR489,
MIR106A, MIR300, MIR26A-1, TRIM71, MIR872, MIR18B, MIR505, MIR92A-1, MIR350, MIR190B, MIR671, MIR338, MIR374B, MIR194, TNRC6A, MIR193A, AGO1, MIR19A, MIR199-1, MIR93, MIR29B-1, MIR551B, MIR34B, MIR450B, TENT2,
MIR299, MIR214, MIR764, MIR181A-1, MIR129-2, TNRC6B, MIR542, MIR152, MIR29C-1, MIR497, MIR200C, MIR224, MIR186, MIR335, MIR504, MIR411, MIR138A, MIRLET7C, MIR491, MIR485, WTIP, MIR122, MIR137, MIR342, MIR28,
MIR544, MIR599, MIR490, MIR19B-2, MIR196A-1, MIR488, MOV10L1, MIR329B, MIR99A-1, MIR502, MIR1912, MIR3958, MIR375, MIR105A, MIR346, MIR9-3, MIR1-2, MIR29B-2, MIR451, MIR425, MIR132, MIR494, MIR210, MIR885, MIR449A,
MIR218-1, MIR302C, MIRLET7G, MIR191, MIR205, MIR200B, MIR142, MIR7-1, MIR34A, H19, MIR127, MIR487B, MIR124-3, MIR148A, MIR23A, MIR384, MIR16-1, MIR1251, MIR187, MIR381, MIR874, MIR339-1, MIR33A, MIR503, MIR376A-2,
AGO2, MIR653, MIR410, MIR215, DHX9, MIR302A, MIR345, MIR26A-2, MIR632, MIR1307, MIR136, MIR196B, MIR140, MIR182, MIR212, MIRLET7E, MIR199-2, MIR15A, MIRLET7A-1, MIR107, MIR1185, MIR628, CNOT7, MIR328, MIR155,
MIR370, MIR124-1
